TRIT1 (Homo sapiens): relations recorded in MSigDB transcription factor motif sets

TRIT1 has its expression controlled by MYOD1; REPIN1; TFAP4; UBP1; VDR.